Organism: Homo sapiens
Source: Enrichr library Rare Diseases GeneRIF Gene Lists
Set type: genes associated with a disease
Resource: https://www.ncbi.nlm.nih.gov/gene/about-generif

Genes (255):
TMEM67, GLDC, PRICKLE1, CREBBP, TIMP2, CAT, RXYLT1, HK1, DHFR, SARDH, PON1, MEIS3, CPS1, FPGS, SIX3, FOLR3, TCN2, GAMT, AHR, POU5F1, MNX1, RARA, FGFR3, CHKA, WNT7B,
PTF1A, MSX2, SCRIB, DVL1, CXCL12, PCSK9, LAMB1, IRF6, SOX3, NOS3, TMEM231, PRKCA, CYP26C1, CBS, DVL2, RMND5A, SHH, CEBPB, TBXT, HES7, XRCC6, CASP8, F5, ALX1, PORCN,
EXOC4, FZD3, SOD2, FADD, RAB8A, GPC5, DACT1, RB1, TGIF1, CITED2, SLC2A3, MARK2, TP53, FOXO1, PCYT1A, INPP5E, GART, LRP6, H3-4, MTHFD1L, TCTN1, SHROOM3, COMT, NAT1, TXN2,
DDX11, EP300, ENPP2, MARCKSL1, SLC19A1, SHMT1, ALX4, CELSR1, MSH2, CARM1, NINL, MLH1, MAP3K5, LEPR, MAT2B, SPECC1L, CSPP1, GGH, SOX18, ATXN10, TFAP2A, CGB3, MICAL3, DNMT3A, MIR197,
KIAA0586, WNT2B, GRHL2, CD320, CP, ALDH1A2, TP53BP2, LFNG, MITF, CCDC134, AHCY, ATIC, PCMT1, CC2D2A, PRMT2, EVC2, LAMC1, BRCA1, TCTN2, ITPK1, ZIC2, CYP26A1, AMD1, ADNP, MAT1A,
MPO, FUT2, NOX4, IL18, PDGFRA, PAX3, PRMT1, ARID1A, TGFB1, TYMS, SLC2A1, ALX3, PARD3, MTRR, MGMT, DNAAF1, FOLR1, S100B, LMNB1, VANGL2, MTHFS, NAP1L4, CUBN, PTK7, RNMT,
NNMT, NOS1, CYP1A2, CEP290, IGF2, B9D1, RPGRIP1L, ALDH1L1, FOLR2, GLI2, SLC46A1, ICMT, MTR, SUFU, DEAF1, DRC4, SLC25A32, LRP4, GTF2I, MTHFD1, SALL2, CYP1B1, TMEM107, ANKRD6, HOXB1,
GABRB1, SOD1, TRDMT1, MIR206, AKT2, NAT2, TRADD, BMP1, CFL1, IL13, GRHL3, DNMT1, TRIM36, MMP14, SEC24B, ADA, KRAS, BHMT, CTH, DPEP1, MAT2A, RIPK3, FZD6, SULT1A1, COQ3,
OTX2, FUZ, ARL13B, NAP1L2, NOS2, RARG, DVL3, NFIA, RARB, COL18A1, UCP2, NAP1L1, CEP120, RAB23, GCKR, CYP26B1, CCL2, NOTCH3, SOX10, AFP, TBX19, AMT, GNMT, TBL1XR1, PTCH1,
PRKACB, MIRLET7G, NID1, MMUT, NGF, FTCD, ADAMTS18, DKK1, CBLIF, TNIP1, MTHFR, MID1, PEG3, FOXO3, MTHFD2, MKS1, HOXB7, CRPPA, GCH1, BHMT2, GPR161, F2, CPLANE1, HMOX1, FOLH1,
SLC39A12, PAPPA, VANGL1, CYP17A1, SLC2A2

Gene list: Craniorachischisis
